Organism: Mus musculus
Source: miEAA, GO Annotations indirect mature

microRNAs (51):
mmu-miR-541-5p, mmu-miR-466n-3p, mmu-miR-466i-5p, mmu-miR-467g, mmu-miR-1897-5p, mmu-miR-181a-5p, mmu-miR-3961, mmu-miR-466i-3p, mmu-miR-466e-3p, mmu-miR-466b-3p, mmu-miR-501-5p, mmu-miR-466o-3p, mmu-miR-467f, mmu-miR-297a-5p, mmu-miR-297b-3p, mmu-miR-1903, mmu-miR-207, mmu-miR-15a-5p, mmu-let-7b-5p, mmu-miR-30e-5p, mmu-miR-362-3p, mmu-miR-329-3p, mmu-miR-7b-5p, mmu-miR-466d-3p, mmu-miR-466f-3p,
mmu-miR-694, mmu-miR-466c-3p, mmu-miR-875-3p, mmu-miR-568, mmu-miR-669m-3p, mmu-miR-466d-5p, mmu-miR-362-5p, mmu-miR-136-5p, mmu-miR-344d-3p, mmu-miR-344e-3p, mmu-miR-1b-5p, mmu-miR-410-3p, mmu-miR-466l-5p, mmu-miR-543-3p, mmu-miR-490-3p, mmu-miR-466a-3p, mmu-miR-1949, mmu-miR-129-5p, mmu-miR-340-5p, mmu-miR-24-3p, mmu-miR-466p-3p, mmu-miR-124-3p, mmu-miR-5114, mmu-miR-669f-3p, mmu-miR-466m-3p,
mmu-miR-466k

microRNA set: positive regulation of integrin-mediated signaling pathway (GO:2001046)
